Annular Epidermolytic Ichthyosis 1
Homo sapiens, Rat Genome Database disease ontology annotations

A disease characterized by the development of widespread erythematous blistering in the neonatal period or early childhood that subsides over time. Caused by heterozygous mutation in the keratin-10 gene (KRT10).

Identifier: DOID:9004887
Synonyms: AEI1; CIEHK1
Parent terms: is a Annular Epidermolytic Ichthyosis
Evidence codes: IAGP association of genotype and phenotype

Genes annotated directly (2):
- KRT1 (keratin 1): IAGP from ClinVar PMID:14708600; IAGP from ClinVar PMID:25741868
- KRT10 (keratin 10): IAGP from OMIM; IAGP from ClinVar PMID:25741868
